negative regulation of blood vessel endothelial cell migration (GO:0043537)
Mus musculus, miEAA, GO Annotations mature

microRNAs (4):
mmu-miR-21a-5p, mmu-miR-10a-3p, mmu-miR-204-5p, mmu-miR-211-5p
